# Pancreatic cancer

Organism: Homo sapiens
Source: miEAA, miRPathDB KEGG mature

microRNAs (140):
- hsa-let-7a-5p
- hsa-let-7g-5p
- hsa-miR-1-5p
- hsa-miR-101-3p
- hsa-miR-106a-5p
- hsa-miR-106b-5p
- hsa-miR-107
- hsa-miR-10b-5p
- hsa-miR-125a-5p
- hsa-miR-125b-5p
- hsa-miR-126-3p
- hsa-miR-128-3p
- hsa-miR-132-3p
- hsa-miR-133a-3p
- hsa-miR-133b
- hsa-miR-138-5p
- hsa-miR-140-5p
- hsa-miR-141-3p
- hsa-miR-142-5p
- hsa-miR-143-3p
- hsa-miR-145-5p
- hsa-miR-146a-5p
- hsa-miR-146b-5p
- hsa-miR-148a-3p
- hsa-miR-152-3p
- hsa-miR-155-3p
- hsa-miR-155-5p
- hsa-miR-15a-5p
- hsa-miR-15b-5p
- hsa-miR-16-1-3p
- hsa-miR-16-5p
- hsa-miR-17-5p
- hsa-miR-181a-5p
- hsa-miR-184
- hsa-miR-185-5p
- hsa-miR-18a-5p
- hsa-miR-193a-3p
- hsa-miR-193b-3p
- hsa-miR-195-5p
- hsa-miR-196b-5p
- hsa-miR-199a-3p
- hsa-miR-199a-5p
- hsa-miR-19a-3p
- hsa-miR-200a-3p
- hsa-miR-200b-3p
- hsa-miR-200c-3p
- hsa-miR-203a-3p
- hsa-miR-204-3p
- hsa-miR-205-5p
- hsa-miR-2054
- hsa-miR-206
- hsa-miR-20a-5p
- hsa-miR-20b-5p
- hsa-miR-21-3p
- hsa-miR-21-5p
- hsa-miR-214-3p
- hsa-miR-214-5p
- hsa-miR-216b-5p
- hsa-miR-22-3p
- hsa-miR-221-3p
- hsa-miR-223-3p
- hsa-miR-224-5p
- hsa-miR-23b-3p
- hsa-miR-27a-3p
- hsa-miR-28-3p
- hsa-miR-2861
- hsa-miR-29a-3p
- hsa-miR-29b-1-5p
- hsa-miR-29b-3p
- hsa-miR-29c-3p
- hsa-miR-30a-5p
- hsa-miR-30c-5p
- hsa-miR-323a-3p
- hsa-miR-326
- hsa-miR-329-3p
- hsa-miR-330-5p
- hsa-miR-34a-3p
- hsa-miR-34a-5p
- hsa-miR-34b-5p
- hsa-miR-34c-5p
- hsa-miR-365a-3p
- hsa-miR-3661
- hsa-miR-3690
- hsa-miR-378a-3p
- hsa-miR-378b
- hsa-miR-378d
- hsa-miR-378e
- hsa-miR-378f
- hsa-miR-378h
- hsa-miR-378i
- hsa-miR-422a
- hsa-miR-424-5p
- hsa-miR-448
- hsa-miR-449a
- hsa-miR-449b-5p
- hsa-miR-450a-2-3p
- hsa-miR-451a
- hsa-miR-452-5p
- hsa-miR-4524a-5p
- hsa-miR-4524b-5p
- hsa-miR-4643
- hsa-miR-4680-3p
- hsa-miR-4689
- hsa-miR-4691-3p
- hsa-miR-4720-3p
- hsa-miR-4789-5p
- hsa-miR-486-5p
- hsa-miR-490-5p
- hsa-miR-491-5p
- hsa-miR-494-3p
- hsa-miR-497-5p
- hsa-miR-503-5p
- hsa-miR-5197-5p
- hsa-miR-519d-3p
- hsa-miR-550a-3p
- hsa-miR-5572
- hsa-miR-574-3p
- hsa-miR-582-5p
- hsa-miR-590-5p
- hsa-miR-6072
- hsa-miR-608
- hsa-miR-624-5p
- hsa-miR-638
- hsa-miR-642b-5p
- hsa-miR-646
- hsa-miR-668-3p
- hsa-miR-6758-5p
- hsa-miR-6764-3p
- hsa-miR-6824-3p
- hsa-miR-6856-5p
- hsa-miR-6891-3p
- hsa-miR-7-5p
- hsa-miR-708-5p
- hsa-miR-7845-5p
- hsa-miR-7849-3p
- hsa-miR-875-5p
- hsa-miR-888-5p
- hsa-miR-892b
- hsa-miR-9-3p
- hsa-miR-93-5p
